Organism: Mus musculus
Source: miEAA, GO Annotations indirect mature

microRNAs (3):
mmu-miR-27a-3p, mmu-miR-23a-3p, mmu-miR-467a-5p

microRNA set: BAX complex (GO:0097144)
